osteoporosis
Xenopus tropicalis, Alliance of Genome Resources disease annotations

A bone resorption disease characterized by decreased density of normally mineralized bone which results in the thinning of bone tissue and decreased mechanical strength.

Identifier: DOID:11476
Synonyms: age-related bone loss; age-related bone losses; age-related osteoporoses; age related osteoporosis; involutional osteoporosis; Osteoporoses
Parent terms: is a bone resorption disease; is a Metabolic Bone Diseases; is a Diseases of the Aged
Child terms with annotated genes: glucocorticoid-induced osteoporosis (1); hypophosphatemic nephrolithiasis/osteoporosis (4); Winchester syndrome (1); idiopathic juvenile osteoporosis (2)
Evidence codes: IEA electronic annotation

Associated genes (72):
- ace (angiotensin I converting enzyme): implicated via orthology, IEA based on Ace (Rno)
- acp5 (acid phosphatase 5, tartrate resistant): marker via orthology, IEA based on Acp5 (Rno)
- ar (androgen receptor): implicated via orthology, IEA based on AR (Hsa), Ar (Rno)
- atp6v1h (ATPase, H+ transporting, lysosomal 50/57kDa, V1 subunit H): implicated via orthology, IEA based on atp6v1h (Dre)
- bax (BCL2-associated X protein): marker via orthology, IEA based on Bax (Rno)
- bcl2 (B-cell CLL/lymphoma 2): marker via orthology, IEA based on Bcl2 (Rno)
- bglap (bone gamma-carboxyglutamate protein): implicated via orthology, IEA based on BGLAP (Hsa); IEA based on Bglap (Rno) | marker via orthology, IEA based on BGLAP (Hsa), Bglap (Rno)
- bmp15 (bone morphogenetic protein 15): implicated via orthology, IEA based on BMP15 (Hsa)
- bmp2 (bone morphogenetic protein 2): marker via orthology, IEA based on Bmp2 (Rno) | implicated via orthology, IEA based on BMP2 (Hsa)
- calcr (calcitonin receptor): implicated via orthology, IEA based on CALCR (Hsa)
- cftr (cystic fibrosis transmembrane conductance regulator): implicated via orthology, IEA based on CFTR (Hsa)
- ciita (class II, major histocompatibility complex, transactivator): implicated via orthology, IEA based on CIITA (Hsa), Ciita (Mmu)
- col1a1 (collagen, type I, alpha 1): implicated via orthology, IEA based on COL1A1 (Hsa)
- col1a2 (collagen type I alpha 2): implicated via orthology, IEA based on COL1A2 (Hsa)
- copb2 (COPI coat complex subunit beta 2): implicated via orthology, IEA based on COPB2 (Hsa)
- cxcr4 (C-X-C motif chemokine receptor 4): implicated via orthology, IEA based on CXCR4 (Hsa)
- cyp17a1 (cytochrome P450 family 17 subfamily A member 1): implicated via orthology, IEA based on CYP17A1 (Hsa)
- cyp19a1 (cytochrome P450 family 19 subfamily A member 1): implicated via orthology, IEA based on CYP19A1 (Hsa)
- esr1 (estrogen receptor 1): implicated via orthology, IEA based on ESR1 (Hsa) | marker via orthology, IEA based on ESR1 (Hsa), Esr1 (Rno)
- esr2 (estrogen receptor 2): marker via orthology, IEA based on Esr2 (Rno) | implicated via orthology, IEA based on ESR2 (Hsa)
- fgf23 (fibroblast growth factor 23, gene 1): marker via orthology, IEA based on FGF23 (Hsa)
- fgf23.2 (fibroblast growth factor 23, gene 2): marker via orthology, IEA based on FGF23 (Hsa)
- foxl1 (forkhead box L1): implicated via orthology, IEA based on foxl1 (Dre)
- gc (group-specific component (vitamin D binding protein)): implicated via orthology, IEA based on GC (Hsa)
- gh2 (growth hormone 2): marker via orthology, IEA based on Gh1 (Rno)
- ghr (growth hormone receptor): marker via orthology, IEA based on Ghr (Rno)
- golm1 (golgi membrane protein 1): marker via orthology, IEA based on GOLM1 (Hsa)
- gsr (glutathione reductase): marker via orthology, IEA based on GSR (Hsa)
- hif1a (hypoxia inducible factor 1 subunit alpha): implicated via orthology, IEA based on Hif1a (Rno)
- id4 (inhibitor of DNA binding 4, HLH protein): implicated via orthology, IEA based on Id4 (Mmu)
- igf1 (insulin like growth factor 1): marker via orthology, IEA based on IGF1 (Hsa), Igf1 (Rno)
- igf1r (insulin like growth factor 1 receptor): implicated via orthology, IEA based on IGF1R (Hsa)
- igf2 (insulin like growth factor 2): implicated via orthology, IEA based on IGF2 (Hsa), Igf2 (Rno)
- il1b (interleukin 1 beta): implicated via orthology, IEA based on Il1b (Rno)
- irs1 (insulin receptor substrate 1): marker via orthology, IEA based on Irs1 (Rno)
- irs2 (insulin receptor substrate 2): marker via orthology, IEA based on Irs2 (Rno)
- lep (leptin): implicated via orthology, IEA based on LEP (Hsa), Lep (Rno)
- lepr (leptin receptor): implicated via orthology, IEA based on LEPR (Hsa)
- LOC100490385 (glutathione S-transferase P 1): implicated via orthology, IEA based on GSTP1 (Hsa)
- LOC101730710 (glutathione S-transferase P 1): implicated via orthology, IEA based on GSTP1 (Hsa)
- LOC101734387 (major histocompatibility complex class I-related gene protein-like): implicated via orthology, IEA based on Mill1 (Rno)
- LOC105946938 (interleukin-1 beta-like): implicated via orthology, IEA based on Il1b (Rno)
- LOC116408818 (parathyroid hormone 4-like): marker via orthology, IEA based on Pth (Rno)
- lrp5 (LDL receptor related protein 5): implicated via orthology, IEA based on LRP5 (Hsa), lrp5 (Dre) | marker via orthology, IEA based on Lrp5 (Rno)
- ly6g6e (lymphocyte antigen 6 family member G6E): implicated via orthology, IEA based on Ly6a (Mmu)
- mapk14 (mitogen-activated protein kinase 14): implicated via orthology, IEA based on Mapk14 (Rno)
- mhc1-uba13.2 (major histocompatibility complex, class 1, UB alpha chain, subfamily 13, member 2): implicated via orthology, IEA based on Mill1 (Rno)
- mhc1-uba13.5 (major histocompatibility complex, class 1, UB alpha chain, subfamily 13, member 5): implicated via orthology, IEA based on Mill1 (Rno)
- mhc1-uba14 (major histocompatibility complex, class 1, UB alpha chain, subfamily 14): implicated via orthology, IEA based on Mill1 (Rno)
- mhc1-uba16.4 (major histocompatibility complex, class 1, UB alpha chain, subfamily 16, member 4): implicated via orthology, IEA based on Mill1 (Rno)
- mhc1-uba2 (major histocompatibility complex, class 1, UB alpha chain, subfamily 2, member 1): implicated via orthology, IEA based on Mill1 (Rno)
- mhc1-uea (major histocompatibility complex, class 1, UE alpha chain): implicated via orthology, IEA based on Mill1 (Rno)
- mmp9.2 (matrix metallopeptidase 9 gene 2): marker via orthology, IEA based on MMP9 (Hsa)
- myc (MYC proto-oncogene, bHLH transcription factor): implicated via orthology, IEA based on Myc (Rno)
- nfatc1 (nuclear factor of activated T cells 1): marker via orthology, IEA based on Nfatc1 (Rno)
- nrip1 (nuclear receptor interacting protein 1): implicated via orthology, IEA based on NRIP1 (Hsa)
- pcna (proliferating cell nuclear antigen): marker via orthology, IEA based on Pcna (Rno)
- pdlim4 (PDZ and LIM domain 4): implicated via orthology, IEA based on PDLIM4 (Hsa)
- pls3 (plastin 3): implicated via orthology, IEA based on Pls3 (Mmu)
- ptger4 (prostaglandin E receptor 4): implicated via orthology, IEA based on Ptger4 (Rno)
- ptk2b (protein tyrosine kinase 2 beta): implicated via orthology, IEA based on Ptk2b (Rno)
- runx2 (RUNX family transcription factor 2): marker via orthology, IEA based on Runx2 (Rno)
- sirt1 (sirtuin 1): implicated via orthology, IEA based on Sirt1 (Rno)
- slc10a7 (solute carrier family 10 member 7): implicated via orthology, IEA based on RCH1 (Sce)
- slc6a14 (solute carrier family 6 member 14, gene 1): implicated via orthology, IEA based on SLC6A14 (Hsa)
- slc6a14.2 (solute carrier family 6 member 14, gene 2): implicated via orthology, IEA based on SLC6A14 (Hsa)
- sod2 (superoxide dismutase 2): implicated via orthology, IEA based on SOD2 (Hsa)
- tgfb1 (transforming growth factor beta 1): marker via orthology, IEA based on Tgfb1 (Rno)
- tnfrsf11a (tumor necrosis factor receptor superfamily member 11a): implicated via orthology, IEA based on TNFRSF11A (Hsa)
- tnfrsf11b (tumor necrosis factor receptor superfamily member 11b): implicated via orthology, IEA based on Tnfrsf11b (Mmu) | marker via orthology, IEA based on Tnfrsf11b (Rno)
- tnfsf11 (TNF superfamily member 11): implicated via orthology, IEA based on TNFSF11 (Hsa), Tnfsf11 (Mmu)
- vdr (vitamin D receptor): implicated via orthology, IEA based on VDR (Hsa), Vdr (Mmu)

Further genes annotated to more specific terms (6):
- pdzk1 (PDZ domain containing 1)
- mmp14 (matrix metallopeptidase 14)
- nherf4 (NHERF family PDZ scaffold protein 4)
- nherf2 (NHERF family PDZ scaffold protein 2)
- gpr50 (G protein-coupled receptor 50)
- nherf1 (NHERF family PDZ scaffold protein 1)
